Disease: Glandular and Epithelial Neoplasms
Species: Homo sapiens
Database: Rat Genome Database disease ontology annotations
Description: Neoplasms composed of glandular tissue, an aggregation of epithelial cells that elaborate secretions, and of any type of epithelium itself. The concept does not refer to neoplasms located in the various glands or in epithelial tissue.
Identifier: DOID:9006493
Synonyms: epithelial neoplasm; epithelial neoplasms; Glandular Epithelial Neoplasm; Glandular Epithelial Neoplasms; glandular neoplasm; glandular neoplasms
Parent terms: is a Neoplasms by Histologic Type
Child terms with annotated genes: ameloblastoma (2); ovary epithelial cancer (11754); carcinoma (15595); squamous cell neoplasm (3739); adenoma (11865); astroblastoma (202); Thymic Epithelial Tumor (1); Mesothelial Neoplasms (384); Basal Cell Neoplasms (175); Fibroepithelial Neoplasms (7); Cystic, Mucinous, and Serous Neoplasms (11721); Ductal, Lobular, and Medullary Neoplasms (259)
Further genes annotated only to more specific terms: 15627
Evidence codes: EXP inferred from experiment; ISO sequence orthology

Genes annotated directly (5):
- AS3MT (arsenite methyltransferase): EXP from CTD PMID:21447609
- F7 (coagulation factor VII): ISO PMID:2716922
- FANCD2 (FA complementation group D2): ISO PMID:12893777
- IRAK3 (interleukin 1 receptor associated kinase 3): ISO PMID:28713897
- LATS1 (large tumor suppressor kinase 1): EXP from CTD PMID:21447609
